# hyperphosphatasia with impaired intellectual development syndrome 5

Organism: Saccharomyces cerevisiae S288C
Source: Alliance of Genome Resources disease annotations
Evidence codes: IEA electronic annotation

A hyperphosphatasia with impaired intellectual development syndrome that has material basis in homozygous or compound heterozygous mutation in the PIGW gene on chromosome 17q12.

Associated genes (1):
- GWT1 (glucosaminyl-phosphotidylinositol O-acyltransferase): implicated via orthology, IEA based on PIGW (Hsa)

Identifier: DOID:0070432
Synonyms: glycosylphosphatidylinositol biosynthesis defect 11; GPIBD11; HPMRS5; HYPERPHOSPHATASIA WITH INTELLECTUAL DISABILITY SYNDROME 5; Hyperphosphatasia with Mental Retardation Syndrome 5; PIGW-RELATED CONDITION
Parent terms: is a hyperphosphatasia with impaired intellectual development syndrome; is a Glycosylphosphatidylinositol Deficiency
